# THYN1 (thymocyte nuclear protein 1)

Organism: Homo sapiens
Source: ChEA3 tissue library, breast
Content: genes co-expressed with the factor in samples of this tissue

Co-expressed genes (300):
NDUFS4, HPF1, PTTG1, UFSP2, MAGOH, MRPL16, MRPL39, MRPL17, GPN3, CTNNBL1, IFTAP, TMEM126A, PPIH, COA3, NDUFA12, ECI2, ALKBH3, NOP10, SDHD, TPRKB, VPS29, ATP5PO, MRPL40, SIRAL1, TMEM256,
PFDN1, SARNP, SNRPC, FBXO8, RFC4, CDC26, DCPS, POLR1H, ARPC3, GMNN, NDUFA8, EIF3M, C11orf98, EIF3I, NDUFS5, PSMA2, PSMG2, MRPS22, LSM2, WASHC3, MRPL47, PSMC3IP, RPL26L1, XRCC4, GSTO1,
FKBPL, EIF6, RPL27, NDUFV2, DGUOK, HYLS1, LSM6, CDKN3, POLR2G, TMEM14C, CCDC167, PFDN6, HDAC3, NUDT5, CUTA, CLP1, TOMM6, RPL36AL, NIPSNAP3A, CKLF, UBL5, UXT, PSMB1, ELP6, PIH1D1,
MRPL43, UBE2T, PPIL1, MDH1, PSMB6, CENPQ, CKS1B, BANF1, ZW10, YAE1, CUTC, COMMD9, ZC3HC1, MED31, SPA17, CCNH, EEF1E1, NUDT2, REXO2, RTRAF, S100A6, SNRPD2, NELFE, UCHL3, COX7A2,
DNTTIP1, HINT2, NMU, NDUFB3, POC1A, DERL2, EXOSC8, OIP5, PSMB7, PDHB, CUEDC2, PDZD11, UBE2C, RPP30, NDUFB8, PSMA1, PARL, CENPU, AASDHPPT, TIMM10, COPS4, NDUFAF2, CDCA7L, HIKESHI, METTL23,
EBNA1BP2, TIMM23, IFI27L1, PTS, ATOX1, TRAPPC4, ATP5PF, RPA2, MRPS10, MRPL14, MRPL18, KBTBD3, HAUS1, TMEM126B, SERPINB6, PSMD13, AIMP1, TXNDC9, CRYZ, MRPS18A, MRPS9, MCTS1, VPS25, GSS, COPRS,
GPN1, MORN2, APIP, NFU1, UROD, ADPRM, PRDX3, MAT2B, PAK1IP1, TOMM34, MED7, KRABD1, EXOSC9, MOCS2, AURKB, TYMS, FH, COMMD8, TMEM218, EXOSC7, CDC123, ATG4C, TBCE, LRRC42, ATP5IF1,
MRPL24, MED27, MDP1, ACYP1, DPCD, CTNNAL1, DCUN1D5, FRG1JP, CCNB2, ADK, ADSL, CKS2, MRPL54, SF3B6, DYNLL1, HMBS, BCL2L1, MED20, ATP5MK, SNRNP40, C11orf58, ATP6V1D, LAMTOR2, PGBD1, MANBAL,
MTIF3, EXOSC1, BTF3, DCTN3, OXSM, KGD4, DSN1, CDK1, NDUFB11, RPF1, SNAPIN, TEX30, ERAL1, WDR83OS, MEA1, POP5, FIBP, KNSTRN, ACAT1, HMGB2, BUD13, CDC20, MAPRE1, NDUFC1, PCNA,
DUSP12, BNIP1, H2AZ1, SCFD1, NUSAP1, INTS12, MRPL53, DDX50, ATP5MC1, TTC12, MRPL51, POLE2, BCCIP, MKKS, SDHB, NOAZFP, NDUFA1, TMEM92, SS18L2, ARL14EP, MALSU1, CLIC1, ATP5F1C, STK16, CCT8,
MAD2L1, GLMN, AP2S1, VRK1, RLIG1, NCAPG, COX6A1, ALKBH8, SLC25A3, EXOSC5, ERH, ROMO1, TXN, RPL24, MBIP, PARK7, MTFR2, TSG101, PSMB3, LRR1, PBDC1, FARS2, MNAT1, MRPL32, COXFA4,
DTD1, DYRK4, C9orf40, CWC15, ABHD10, UBB, NDUFA2, TRIT1, RNF181, KIF2C, PLRG1, RRP36, NUP37, STN1, TTC1, NUF2, IMPDH2, ARL3, TMEM14B, ACAT2, KYAT3, MRPL21, NSMCE4A, ANXA7, TTC9C
